# Chromosome UScaf1993

Organism: Sus scrofa
Source: miEAA, miRBase Chromosomes mature

microRNAs (1):
- ssc-miR-1249
